# Respiratory system_CT1_basophil

Organism: Homo sapiens
Source: Harmonizome dataset HuBMAP ASCT+B Augmented with RNA-seq Coexpression
Set type: cell type
Association: gene-cell type associations from curated genetic association studies
Measurement: association by various assays and literature curation

Genes (49):
SNX20, TIPE2, CD53, MYO1F, AIF1, TAGAP, AOAH, PLEK, FCER1G, CYTH4, PARVG, NCF1B, ITGAL, CD300LF, C1orf162, NCF1C, MPEG1, RNASE6, GMFG, MNDA, HCK, NCF1, CORO1A, CLEC7A, SPI1,
LCP2, SASH3, LST1, NCF4, FGR, IL10RA, NCKAP1L, ARHGAP30, ARHGAP9, PTPRC, LY86, TYROBP, CD48, CD300A, BIN2, ITGAX, IL3RA, FCER1A, DPEP2, DOK2, ENPP3, CCR3, LILRB2, JAML
